ALK tyrosine kinase receptor (ALK)
Therapeutic Target Database, successful target

Gene: ALK
Synonyms: CD246; Anaplastic lymphoma kinase
Class: Kinase
EC number: EC 2.7.10.1
Function: Transduces signals from ligands at the cell surface, through specific activation of the mitogen-activated protein kinase (MAPK) pathway. Phosphorylates almost exclusively at the first tyrosine of the Y-x-x-x-Y-Y motif. Following activation by ligand, ALK induces tyrosine phosphorylation of CBL, FRS2, IRS1 and SHC1, as well as of the MAP kinases MAPK1/ERK2 and MAPK3/ERK1. Acts as a receptor for ligands pleiotrophin (PTN), a secreted growth factor, and midkine (MDK), a PTN-related factor, thus participating in PTN and MDK signal transduction. PTN-binding induces MAPK pathway activation, which is important for the anti-apoptotic signaling of PTN and regulation of cell proliferation. MDK-binding induces phosphorylation of the ALK target insulin receptor substrate (IRS1), activates mitogen-activated protein kinases (MAPKs) and PI3-kinase, resulting also in cell proliferation induction. Drives NF-kappa-B activation, probably through IRS1 and the activation of the AKT serine/threonine kinase. Recruitment of IRS1 to activated ALK and the activation of NF-kappa-B are essential for the autocrine growth and survival signaling of MDK. Neuronal receptor tyrosine kinase that is essentially and transiently expressed in specific regions of the central and peripheral nervous systems and plays an important role in the genesis and differentiation of the nervous system.

Drugs by highest clinical status
Approved: Ceritinib (modulator); Brigatinib (inhibitor); Alectinib (inhibitor); Lorlatinib (inhibitor); Crizotinib (modulator); Entrectinib (inhibitor)
Phase 3: Ensartinib (inhibitor)
Phase 2: PF-06463922 (inhibitor); AP26113 (modulator)
Phase 1/2: TSR-011 (inhibitor); X-396 (inhibitor)
Phase 1: ASP3026 (modulator)
Patented: PMID28270010-Compound-Figure21-b (inhibitor); 1,2,4-triazolo[1,5a]pyridine derivative 2 (inhibitor); Benzimidazole derivative 6 (inhibitor); Carboxamide derivative 4 (inhibitor)
Investigative: CEP-18050 (inhibitor); CEP-28122 (inhibitor); DLX-521; CRL-37212 (inhibitor); PMID20483621C5m (inhibitor); PMID20483621C5g (inhibitor); AZD3463 (inhibitor); PMID20483621C5n (inhibitor); PMID24900237C15 (inhibitor); GSK-1838705A (inhibitor); PMID24432909C8e (inhibitor); PMID22564207C25b (inhibitor)
